# VMRCLCD LUNG

Organism: Homo sapiens
Source: Enrichr library Cancer Cell Line Encyclopedia
Set type: genes highly expressed in a cancer cell line relative to other lines
Resource: https://portals.broadinstitute.org/ccle/home

Genes (363):
DRC1, FOXJ1, MYO7A, POU4F2, CAMK2N2, FGGY, PRB3, GALNT9, SYT13, TTC39C, LIN28B, MRTFB, CDRT15L2, TERT, SNAP25, CALCA, CYP11B2, AMER3, CDHR3, PANX2, TRPM6, LGI2, TRMT61B, NEURL1, TAMALIN,
FGB, IRF2BP1, TPH2, ATF7, LOC100505668, RAPGEF4, SMTNL2, IFT140, KRT40, CDH17, IHH, CPA5, MIAT, CBFA2T2, VAV2, CHRD, C2CD4B, FBLL1, NEFM, MLXIP, SPG21, PRDM13, MYG1, PTPRN, DGKG,
CHGB, CACNA2D1, BOLA3-DT, FLJ33996, ZC3HAV1L, CNTN1, CLCN1, TDH, NEFH, LOC283335, BRSK1, CRB1, CELF3, GABPB1, GABRG2, GDF2, TFAP4, CDKAL1, LOC100507194, PCDHA3, PRB4, KCNH6, LOC145837, PSMB2, TNFRSF25,
KIF26B, TAFA5, CDK5R2, RFX6, NPC1L1, UBALD1, GP2, CABP1, RIIAD1, CAD, LOC100507353, PRKAR1B, HOXD13, LOC100505644, LOC100128840, PRODH2, ZC2HC1C, UBE2QL1, KHDRBS2, DTX3, TM4SF4, LOC100506125, INA, RIMBP2, ADAM6,
ROM1, NKAIN2, SYT7, RNF186, PLA2G3, PDSS2, C2orf15, CHRNB2, KIF1A, RIMKLA, NRG4, CTAG2, CD99L2, SIX2, RAB40C, LINC02078, RASGEF1C, JPH3, ELAPOR1, RUNDC3A, LINC00242, TCF15, NDST4, C4BPA, PID1,
TMEM63C, APBB3, GUCY2C, GRIK1, CPLX1, SRCIN1, LCN15, ASCC3, SLC39A5, TRIM41, APOBEC1, FUT9, CA5A, PACSIN1, GPRIN1, LOC100507603, ART4, TRIM67, THAP4, SLC22A12, KCNIP3, KLB, CTRL, FAM3B, RPGRIP1L,
GLS2, ASB4, NECAP1, NSFL1C, FAM168B, RIPPLY2, KLK4, LOC100507221, SYNE4, DMRT3, WDR62, GOLT1A, NKAIN1, LOC643201, LOC92659, TAAR1, APC, CALCB, COL21A1, LOC100506930, ACAP3, SERPINA10, USF2, KLK15, HEPACAM2,
SCN2A, AACSP1, SPINK1, MAZ, KCNQ4, DDX1, CHGA, KIDINS220, ARMC5, SGSM1, FOXA3, MAPRE3, TGFB3, COL28A1, LOC284751, PSD, ACTL10, INSM1, CACNA1H, KIAA0319, PCDHA9, FAM219A, CPLX2, MYCNOS, CLRN3,
LOC389023, MAB21L4, PROC, C6orf163, B3GNT8, SNTG2, AKR1C4, LOC146336, SMARCC2, LRFN2, GNAO1, A1CF, DNAJC6, SYT4, LINC01590, OR51E2, RPRML, B4GALNT1, KCNJ3, SACK1F, KCNJ8, RPRM, TMEM184A, STK32C, GPBAR1,
POU3F3, MLL4, PTPRO, MBD6, MLIP, SPATA17, DDC, MAGEC1, ANP32CP, LRRC27, NBAS, C2CD4A, TEKT2, MAP1A, DIP2C-AS1, KLK3, SSTR5, ANGEL1, KCND3, FAHD2A, C1orf210, HOXD9, SCG3, SMIM11, LHX6,
FLJ21369, FGG, C3orf80, SMOC1, FAM167A-AS1, COQ3, PEX5L, NSG2, CDH12, SCGN, APOH, FGF12, UNC13A, MGC16703, CARNMT1, RNF151, ASTN1, TGM3, CAPN9, ASCL1, TMED6, LOC728613, TRIM9, SLC18A2, SRD5A2,
KCNF1, RGS22, NR0B2, R3HDM2, LOC100506691, OPRD1, MYCN, TAOK2, RIT2, DPP10, PROSER3, GBF1, MUC13, CTNND2, EPHA7, ANXA13, MTCL3, ANGPTL3, DCTN2, OS9, SCN8A, SYN1, UBR3, TMEM121B, SEMA3E,
PLPPR1, HMX1, PLEKHG5, THPO, LARGE2, SYT2, ACE, GALNT13, MTTP, CIROZ, NABP2, RASL10B, CXCL17, RPS6KL1, GSTA1, SLC6A17, PTH2R, LOC100506851, SERPINA6, LINC00342, LOC643085, PCSK2, MAGEC2, CACNA1A, MGC44328,
GAS2, PREP, BRSK2, PHF21B, CIAO1, DNAJC14, HSD17B14, GABARAPL3, UNKL, ZC3H18, MPP3, ALPK3, PAH, ADRB1, HMGB3, LOC401022, FOXA2, AGXT, ABCA2, PCYT1B, PDK4, LINC00102, SMIM8, MAPK8IP3, PCDHA2,
LOC158696, AMBP, TMEM198, AP2A1, MEIOC, FFAR2, ACTL8, BSN, LOC100505876, VIL1, SPRYD4, KCNK3, PGM5
